microRNA set: GPR19
Species: Homo sapiens
Database: miEAA, miRTarBase mature

microRNAs (3):
hsa-miR-192-5p hsa-miR-215-5p hsa-miR-7-5p
